Organism: Candida dubliniensis CD36
Source: Gene Ontology annotations
Aspect: cellular component
Evidence codes: IEA electronic annotation

Genes annotated directly: located in, IEA (6):
- CD36_71580 (uncharacterized protein)
- MNT1 (alpha-1,2-mannosyltransferase KTR1)
- ERD1 (Erd1p)
- FLC2 (flavin adenine dinucleotide transporter)
- CD36_45930 (uncharacterized protein)
- CD36_46230 (metal cation transporter)

Further genes annotated to more specific terms (2):
MNN9, ANP1

GO term: Golgi membrane
The lipid bilayer surrounding any of the compartments of the Golgi apparatus.
Identifier: GO:0000139
Synonyms: Golgi apparatus membrane
Parent terms: is a bounding membrane of organelle; part of Golgi apparatus
Child terms with annotated genes: mannan polymerase complex (2)
